GO Molecular Function Annotations 2025
Organism: Homo sapiens
Source: Harmonizome
curated annotations of genes with molecular functions

alpha-N-acetylglucosaminidase activity: NAGLU
  Catalysis of the hydrolysis of terminal non-reducing N-acetyl-D-glucosamine residues in N-acetyl-alpha-D-glucosaminides. (Gene Ontology, GO_0004561)
glycine N-choloyltransferase activity: BAAT
  Catalysis of the reaction: choloyl-CoA + glycine = CoA + glycocholate. (Gene Ontology, GO_0047963)
galactosylgalactosylxylosylprotein 3-beta-glucuronosyltransferase activity: B3GAT1, B3GAT2, B3GAT3
  Catalysis of the reaction: UDP-glucuronate + 3-beta-D-galactosyl-4-beta-D-galactosyl-O-beta-D-xylosylprotein = UDP + 3-beta-D-glucuronosyl-3-beta-D-galactosyl-4-beta-D-galactosyl-O-beta-D-xylosylprotein. (Gene Ontology, GO_0015018)
3alpha,7alpha,12alpha-trihydroxy-5beta-cholestanoyl-CoA 24-hydroxylase activity: ACOX2
  Catalysis of the reaction: (25R)-3alpha,7alpha,12alpha-trihydroxy-5beta-cholestan-26-oyl-CoA + H2O + acceptor = (24R,25R)-3alpha,7alpha,12alpha,24-tetrahydroxy-5beta-cholestan-26-oyl-CoA + reduced acceptor. (Gene Ontology, GO_0033791)
intracellularly phosphatidylinositol-3,5-bisphosphate-gated monatomic cation channel activity: MCOLN1, TPCN1, TPCN2
myo-inositol:proton symporter activity: SLC2A13
sphingomyelin synthase activity: SAMD8, SGMS1, SGMS2
  Catalysis of the reaction: 1,2-diacyl-sn-glycero-3-phosphocholine + ceramide = 1,2-diacyl-sn-glycerol + sphingomyelin. (Gene Ontology, GO_0033188)
adrenergic receptor activity: ADRB1, ADRB3
  Combining with epinephrine or norepinephrine and transmitting the signal across the membrane by activating the alpha-subunit of an associated heterotrimeric G-protein complex. (Gene Ontology, GO_0004935)
dopachrome isomerase activity: DCT, DDTL, S100A9
  Catalysis of the reaction: L-dopachrome = 5,6-dihydroxyindole-2-carboxylate. (Gene Ontology, GO_0004167)
CD27 receptor binding: SIVA1
  Interacting selectively and non-covalently with a CD27, a receptor found on the surface of T cells and some B cells and NK cells. (Gene Ontology, GO_0005175)
phosphatidylcholine flippase activity: ABCA3, ATP10A, ATP10B, ATP8B1, ATP8B2
CCA tRNA nucleotidyltransferase activity: TRNT1
chlordecone reductase activity: AKR1C4
  Catalysis of the reaction: chlordecone alcohol + NADP(+) = chlordecone + H(+) + NADPH. (Gene Ontology, GO_0047743)
valine-tRNA ligase activity: VARS1, VARS2
  Catalysis of the reaction: L-valine + ATP + tRNA(Val) = L-valyl-tRNA(Val) + AMP + diphosphate + 2 H(+). (Gene Ontology, GO_0004832)
ammonia-lyase activity: FTCD, HAL, SBDS, SDSL, SRR
  Catalysis of the release of ammonia by the cleavage of a carbon-nitrogen bond or the reverse reaction with ammonia as a substrate. (Gene Ontology, GO_0016841)
arachidonate 12(S)-lipoxygenase activity: ALOX12, ALOX12B, ALOX15
ribosylnicotinate kinase activity: NMRK1, NMRK2, UPRT
lactase activity: LCT
  Catalysis of the reaction: lactose + H2O = D-glucose + D-galactose. (Gene Ontology, GO_0000016)
glycerol-3-phosphate O-acyltransferase activity: GPAM, GPAT2, GPAT3, GPAT4
  Catalysis of the reaction: acyl-CoA + sn-glycerol 3-phosphate = CoA + 1-acyl-sn-glycerol 3-phosphate. (Gene Ontology, GO_0004366)
norepinephrine:sodium symporter activity: SLC6A2
  Catalysis of the transfer of a solute or solutes from one side of a membrane to the other according to the reaction: norepinephrine(out) + Na+(out) = norepinephrine(in) + Na+(in). (Gene Ontology, GO_0005334)
ribonuclease MRP activity: RPP40
  Catalysis of the site-specific cleavage of RNA by a catalytic RNA-mediated mechanism; substrates include the A3 site in the ITS1 of pre-rRNA. (Gene Ontology, GO_0000171)
polyprenol reductase activity: SRD5A3
maleylacetoacetate isomerase activity: GSTZ1
  Catalysis of the reaction: 4-maleylacetoacetate = 4-fumarylacetoacetate. (Gene Ontology, GO_0016034)
17-hydroxyprogesterone 21-hydroxylase activity: CYP21A2
pyrimidine nucleotide binding: NT5C
  Interacting selectively and non-covalently with pyrimidine nucleotide, any compound consisting of a pyrimidine nucleoside esterified with (ortho)phosphate. (Gene Ontology, GO_0019103)
crotonyl-CoA hydratase activity: CDYL
sphinganine-1-phosphate aldolase activity: SGPL1
  Catalysis of the reaction: sphinganine 1-phosphate = phosphoethanolamine + palmitaldehyde. (Gene Ontology, GO_0008117)
ribonuclease A activity: RNASE4, RNASE8
D-glucose binding: MAP4K2, PYGL, SLC2A3, UBL4A
phosphoacetylglucosamine mutase activity: PGM3
  Catalysis of the reaction: N-acetyl-alpha-D-glucosamine 1-phosphate = N-acetyl-D-glucosamine 6-phosphate. (Gene Ontology, GO_0004610)
